Organism: Homo sapiens
Source: Harmonizome dataset GO Biological Process Annotations 2025
Set type: biological process
Association: gene-biological process associations from curated gene annotations
Measurement: association by literature curation

Genes (11):
- CLSPN (claspin)
- HUS1 (HUS1 checkpoint clamp component)
- CDC6 (cell division cycle 6)
- RAD17 (RAD17 checkpoint clamp loader component)
- NAE1 (NEDD8 activating enzyme E1 subunit 1)
- ZNF830 (zinc finger protein 830)
- TOPBP1 (DNA topoisomerase II binding protein 1)
- HUS1B (HUS1 checkpoint clamp component B)
- SLC25A15 (solute carrier family 25 member 15)
- TICRR (TOPBP1 interacting checkpoint and replication regulator)
- DONSON (DNA replication fork stabilization factor DONSON)

Gene list: mitotic DNA replication checkpoint signaling
Link: http://amigo.geneontology.org/amigo/term/GO:0033314
